segmental plate
Danio rerio, ZFIN single-gene phenotypes, by affected structure or process

Unsegmented field of paraxial mesoderm present posterior to the most recently formed somite pair, from which somites will form.

Identifier: ZFA:0000279
Synonyms: presomitic mesoderm; PSM
Parent terms: is a anatomical entity; is a portion of tissue; part of paraxial mesoderm
Child terms with annotated genes: adaxial cell (19)
Aspect: zebrafish anatomy

Genes whose perturbation gives this phenotype (28):
- ube2d2 (ubiquitin-conjugating enzyme E2D 2 (UBC4/5 homolog, yeast)): (increased amount) AB + MO1-ube2d2 ZDB-PUB-180719-12
- tbxta (T-box transcription factor Ta): (adaxial cell decreased distribution) WT + MO1-tbxta ZDB-PUB-200430-5; (adaxial cell absent) WT + MO1-tbxta ZDB-PUB-200430-5
- ctnnb2 (catenin, beta 2): (absent) WT + MO2-ctnnb2 ZDB-PUB-190712-5
- lpin1a (lipin 1a): (increased distribution) AB + MO2-lpin1a ZDB-PUB-210120-2
- itga5 (integrin subunit alpha 5): (Fibronectin decreased mass density) itga5<tbfe1/tbfe1> ZDB-PUB-200403-215; (asymmetrical) itga5<tbfe1/tbfe1> ZDB-PUB-200403-215; (decreased angle to neural tube) itga5<tbfe1/tbfe1> ZDB-PUB-200403-215
- npc1 (Niemann-Pick disease, type C1): (increased width) WT + MO1-npc1 ZDB-PUB-110602-8
- snai1a (snail family zinc finger 1a): (increased cellular motility) WT + MO2-snai1a ZDB-PUB-121205-42
- ripply1 (ripply transcriptional repressor 1): (spatial pattern) ripply1<sud101/sud101> ZDB-PUB-180609-15; (increased amount) ripply1<sud101/sud101> ZDB-PUB-180609-15; (increased distribution) ripply1<sud101/sud101> ZDB-PUB-180609-15; 3 more
- ppp1r12a (protein phosphatase 1, regulatory subunit 12A): (mesodermal cell decreased cellular motility) WIK/AB + MO3-ppp1r12a ZDB-PUB-090616-51; (mesodermal cell morphology) WIK/AB + MO3-ppp1r12a ZDB-PUB-090616-51
- smo (smoothened, frizzled class receptor): (decreased amount) smo<hi1640Tg/hi1640Tg> ZDB-PUB-161120-14; (anterior region lacks all parts of type adaxial cell) smo<b641/b641> ZDB-PUB-101222-7; (adaxial cell absent) smo<b641/b641> ZDB-PUB-200430-5
- fgf8a (fibroblast growth factor 8a): (decreased amount) fgf8a<ti282a/ti282a> ZDB-PUB-140403-2
- churc1 (churchill domain containing 1): (increased width) WT + MO2-churc1 ZDB-PUB-100105-17
- cdh2 (cadherin 2, type 1, N-cadherin (neuronal)): (increased angle to neural tube) cdh2<tm101/tm101> ZDB-PUB-200403-215; (broadly articulated with neural tube) cdh2<tm101/tm101> ZDB-PUB-200403-215; (Fibronectin increased mass density) cdh2<tm101/tm101> ZDB-PUB-200403-215
- coasy (Coenzyme A synthase): (spatial pattern) AB + MO1-coasy ZDB-PUB-161129-5
- tbx16 (T-box transcription factor 16): (adaxial cell decreased distribution) WT + MO3-tbx16 ZDB-PUB-200430-5
- def6a (DEF6 guanine nucleotide exchange factor a): (curved) WT + MO2-def6a ZDB-PUB-111115-2; (increased width) WT + MO2-def6a ZDB-PUB-111115-2
- tbx6 (T-box transcription factor 6): (decreased amount) tbx6<sud102/sud102> ZDB-PUB-190826-12; (decreased amount) tbx6<te314a/te314a> ZDB-PUB-110204-1; (spatial pattern) tbx6<te314a/te314a> ZDB-PUB-110204-1; 8 more
- myo1g (myosin IG): (decreased amount) myo1g<nce18b/nce18b> ZDB-PUB-240804-1
- msgn1 (mesogenin 1): (poorly differentiated) WT + MO1-msgn1 ZDB-PUB-121205-42; (decreased cellular motility) WT + MO1-msgn1 ZDB-PUB-121205-42
- zeb2a (zinc finger E-box binding homeobox 2a): (increased width) WT + MO4-zeb2a ZDB-PUB-100105-17
- gon4lb (gon-4 like b): (anterior-most region absent) gon4lb<tu24/tu24> ZDB-PUB-100105-1
- greb1 (growth regulating estrogen receptor binding 1): (absent) WT + MO2-greb1 ZDB-PUB-200129-6; (increased width) greb1<zf1050/zf1050> ZDB-PUB-170614-5
- prickle1a (prickle homolog 1a): (increased width) WT + MO1-prickle1a ZDB-PUB-030728-18
- prr7 (proline rich 7 (synaptic)): (increased distribution) WT + MO1-prr7 ZDB-PUB-171019-21
- pnrc2 (proline-rich nuclear receptor coactivator 2): (increased amount) pnrc2<oz22/oz22> (AB) ZDB-PUB-170627-9; (increased amount) WT + MO2-pnrc2 ZDB-PUB-170627-9
- mastl (microtubule associated serine/threonine kinase-like): (anterior region spatial pattern) mastl<kt441b/kt441b> ZDB-PUB-240327-10; (posterior region spatial pattern) mastl<kt441b/kt441b> ZDB-PUB-240327-10
- shha (sonic hedgehog signaling molecule a): (anterior region has fewer parts of type adaxial cell) shha<tbx392/tbx392> ZDB-PUB-101222-7
- ctsba (cathepsin Ba): (spatial pattern) ctsba<p24bdth/+> (TL) ZDB-PUB-160220-5

Further genes annotated to more specific terms (15):
cap1, cdh15, cdkn1ca, dyrk3, eaf1, eaf2, elp3, gli2a, gpc4, ift38, lbx2, noto, qkia, tnpo1, vangl2
